NOTCH2NL
Homo sapiens, miEAA, miRTarBase mature

microRNAs (28):
- hsa-miR-122-3p
- hsa-miR-1279
- hsa-miR-188-3p
- hsa-miR-190a-5p
- hsa-miR-190b-5p
- hsa-miR-194-5p
- hsa-miR-3130-3p
- hsa-miR-3174
- hsa-miR-329-3p
- hsa-miR-362-3p
- hsa-miR-379-3p
- hsa-miR-380-3p
- hsa-miR-3941
- hsa-miR-411-3p
- hsa-miR-4276
- hsa-miR-4495
- hsa-miR-452-5p
- hsa-miR-4789-3p
- hsa-miR-4793-3p
- hsa-miR-5094
- hsa-miR-5190
- hsa-miR-532-3p
- hsa-miR-603
- hsa-miR-6795-3p
- hsa-miR-6826-3p
- hsa-miR-6887-3p
- hsa-miR-8485
- hsa-miR-877-5p
